# Diastolic blood pressure (automated reading) 4079 raw

Organism: Homo sapiens
Source: Enrichr library UK Biobank GWAS v1
Set type: genes mapped to variants associated with a trait
Resource: https://www.ukbiobank.ac.uk/tag/gwas/

Genes (313):
USP4, SF3A3, ARHGAP42, OGFRL1, NACC2, ZFAND2A, AUTS2, DDX19A, SMOC1, CCNE1, KIAA0040, ANAPC4, CHRNB4, PRKAG2, THSD4, NPR1, DACH1, DNAJC5, DLG4, THBS2, CCDC141, CHD3, PRDM16, ERAP2, ADAMTS8,
IRAG1, MYL2, INSR, SH3TC2, KCNK3, TRAIP, PACRG, NT5C2, RSPO3, NBAS, DBH, ADO, TNS2, ODAD2, OR4A5, NHERF2, NOTCH4, SDCCAG8, C1GALT1, ANKRD36C, CAMKV, MMS22L, CWF19L2, PPP3CA, ATP2B1,
FGD5, SMARCC1, RNASEH2C, FOLH1, SOS2, LFNG, MAPK4, PREX1, SH2B3, NOC3L, TSNARE1, SMG6, SRRM1, OR4C12, PKHD1, SIPA1, LCORL, TNKS, LTBP4, MICB, HDAC7, EBF1, NDRG1, PRKAR2A, NDUFC2,
SPRY2, SLCO6A1, TMEM255B, TRPC4, PAX2, ARRB2, COL11A2, ACHE, PPP1R3B, STX1B, CDC42BPA, LRRC10B, CYP2C19, JAG1, EMILIN3, SOX6, MAPKBP1, RPP21, ULK4, PKP4, FCMR, CD164, SLC35F1, SAXO4, NGF,
CHSY1, HLA-B, NAA25, TEX2, DENND2A, CISD2, AEBP2, NOS3, NDUFAF6, ZC3HC1, KIF2A, INO80, THADA, LMOD1, DYNC1I2, SGSM2, COX14, TRIM48, RGS19, TFAP2B, SNRNP70, NEURL1, PLN, SIK1, MB,
XKR6, SKOR2, CNNM2, HYI, RGL3, FES, FBN1, TP53, SLX4IP, SETBP1, PDILT, CHIC2, HOXA13, CDC25A, ZKSCAN8, SLC35A2, ITGB5, MGA, MYO9B, HSD17B6, MYEOV, CLCN6, ADRB1, CTAGE1, MCTP2,
PDE5A, ZNF184, DCDC1, PHIP, SBF2, TOP2A, CCN3, ATXN2, GRM7, NMT1, NPR3, CYTH1, RPH3A, CAPN12, H3C12, ZEB2, GDF2, TMEM72, LY6E, SLC24A3, ZCCHC7, CPEB4, SLC4A10, TMEM18, MRPS6,
IPO11, NAB1, PDE10A, OR4C15, HECTD4, ZBTB38, MYBPC3, TBC1D19, FIGN, C4B, MAP3K19, TANC2, MECOM, CSNK1G3, CABCOCO1, FBN2, LSP1, EML6, ERG, SURF6, DLEU7, SLMAP, AMOTL2, SEPTIN9, RERE,
PAQR5, GJB1, SKIC2, POM121L2, CACNB2, SWAP70, COPS8, ENPEP, HLCS, GUCY1A1, HAAO, PUF60, ZNF322, KANK1, CARMIL1, H2BC4, MPHOSPH9, DDR1, GRB10, SCAND3, SORCS3, ANKRD39, IRAK1BP1, HERPUD2, MED13L,
EXD3, MIR1915HG, PIEZO2, COL4A2, MICAL3, MERTK, NFE2L3, RILPL2, OR8U3, GUCY1B1, ZNF831, ZZEF1, MEF2C, LINC02871, ZGPAT, CDC42EP3, GJA1, NCOR2, SLC16A1, WNT2B, FGF5, PDE3A, ABHD17C, ESR1, LMAN1L,
MFHAS1, TVP23C, CERS5, HLA-DQA1, PTPRJ, BMAL1, GPX1, MAN2A2, MSRA, HLA-G, CAST, ACVR2A, CASZ1, HLA-DQA2, IGFBP3, HLA-DQB1, REEP3, RHBDL3, SLC39A8, PLEKHG1, KLF6, SNTB2, CUX2, CSK, STEAP1,
EIF2AK4, DNAJC1, ABCB9, MKLN1, SARDH, FAM76B, NAV1, SETD1A, MN1, ATF1, EGFL7, RSF1, RSRC1, TNS1, PRKCE, UBASH3B, CDH13, OR2J2, TBX20, EXD1, YPEL2, GATA4, NIN, SLC8A1, CMIP,
POM121C, OR4C46, OR4A47, ANGPT2, AGT, LAMC2, PDE1A, ADAMTS7, BCKDHB, ZBTB10, HOXA11, PINX1, NCAPH
